Gene list: GOBP_CELLULAR_RESPONSE_TO_GROWTH_HORMONE_STIMULUS
Species: Mus musculus
Database: MSigDB 2026.2.Mm, GO biological process
Description: cellular response to growth hormone stimulus
Exact source: GO:0071378

Members (24):
A1bg, Adrm1, Cul5, Gdf15, Gh, Ghr, Igf1, Jak1, Jak2, Jak3, Leprot, Mbd5, Pik3r1, Ptk2, Pxn, Rnf7, Shoc2, Socs2, Star, Stat3, Stat5a, Stat5b, Stat6, Tyk2
